# endosomal part

Organism: Homo sapiens
Source: Harmonizome dataset GO Cellular Component Annotations 2015
Set type: cellular component

Any constituent part of an endosome, a membrane-bounded organelle to which materials ingested by endocytosis are delivered. (Gene Ontology, GO_0044440)

Genes (376):
PRLR RHOB GOLIM4 JAK2 OCA2 RABEPK CLVS1 VPS11 RAP2A OSBPL11 INSR TLR8 EPHB1 ANKRD27 CAV1 CD1D VPS29 RRAGC RAB40C UBA1 MICALL1 GRB14 FIG4 RAB40AL LRP6
STX12 ATP6AP1 FZD5 LAMP2 APOB EGFR HPS6 PIKFYVE PLEKHB2 TMEM9 FCGR1A SLC6A4 PLD1 SLC30A4 CTSL VPS28 VPS45 KIF13A RAB8A IRF7 INPP5B LY96 SCAMP2 EPS15 CTSB
STAM2 CFTR ZDHHC2 ARF6 TOM1L1 ZNRF2 RPS27A CD14 STX8 UBA52 SNX2 PRAF2 ZFYVE28 HGS RAP2B SORT1 AMN ZFYVE9 SNX4 HLA-DRB5 MYD88 WLS SNF8 HLA-DRB4 GALNTL5
ZFYVE16 HLA-G ZFYVE27 ANTXR2 VPS4A VPS4B CD207 HLA-DQB2 VPS52 OSBPL9 DTNBP1 VPS26A VPS37A RAP2C ATP11B SNX18 IRAK1 NPC1 KCNH1 WNT3A ACAP2 VPS33B SNX10 RAB11FIP5 APPL2
ANKFY1 ATP6V0A2 MARCHF2 CTSS SCYL2 LAMTOR5 NDFIP2 SLC9A7 SNX6 ATP6V0C ABCA2 SLC9A6 WIPI1 WDR44 RAB23 SLC38A9 IFITM3 CHMP6 PIP4P1 REP15 SNX20 HLA-E B2M DIO3 CD1C
RAB38 SLC29A3 NTRK1 TCIRG1 RAB13 ATP6V0E1 SLC26A7 DKK1 SLC48A1 RFFL SPPL2B CHMP5 SLC11A2 KIAA0319 STARD3NL RAB27B SNX13 CD320 INS MVB12B VAC14 ATP9A PLEKHF2 MTMR4 RAB15
RAB40B VPS41 MMGT1 TF CHMP4B LAMTOR3 VTA1 HLA-DOA OCRL RAB32 IRAK2 MARCHF3 GGA3 RAB11FIP4 ARL8B NSG2 RAB35 GOSR2 CD63 HLA-DMB HSD17B6 WASHC1 CHMP4A ANXA2 EHD2
TICAM1 CUBN STX7 ANTXR1 VAMP7 RILP NDRG1 ERBB2 DCSTAMP CYB561A3 RRAGD UBAP1 VPS37D VPS18 RHOV VAMP8 LDLR NCF4 VPS35 SYNDIG1 SLC11A1 HLA-DRA RAB27A SH3GL1 RAB5C
GNPNAT1 VTI1B TLR3 ATP6V0D2 UBC TBC1D5 CTSK VPS37C ABCA5 EHD4 FGD2 SPPL2A CHMP7 VPS16 SNX16 RAB17 RAB5B SUN2 UBB SYT5 RET ATP6V0A1 ATP6V0B TPCN1 CLCN5
MARCHF8 USP8 RAB11FIP3 MYO1B VPS25 RAB14 LLGL1 VPS33A SNX5 STEAP2 UBE2D3 TAB2 AP5S1 KIF16B STEAP3 TMBIM1 NTRK2 SLC9A9 SCAMP1 GGA1 PIP4P2 EEA1 CHMP1A HLA-F RAB11A
APPL1 SNX3 LAMTOR1 CHMP4C TAB3 SH3GL3 CD68 COMMD1 AP1G2 VPS37B ARHGAP32 PML TM9SF2 ATP6V0D1 HLA-DRB3 HLA-DPB1 LAMP5 SCAMP5 CLVS2 SNX17 TAB1 PMEPA1 MTMR2 ARL8A SPG21
TLR9 RUFY1 ELAPOR1 RAB12 LAMTOR4 WASHC2C SNX8 TSG101 TPCN2 ITM2B PI4K2A MRC1 ACAP1 PLEKHF1 TRAPPC10 CD1B RAB10 TLR7 ATP6V0E2 PMEL RAB21 HLA-DOB FCGR1BP CD300LG CHMP2B
VPS39 NDFIP1 LAMP1 MAP3K7 SLA2 EPHA8 RRAGA AP5M1 DNAJC13 CD164 RAB5A CHMP1B MITD1 IRAK4 CLEC16A PLIN3 CD8B TLR4 PARM1 ATP6V0A4 LDLRAD4 TMEM106B TRAF6 TYRP1 VPS53
LAMTOR2 CLCN3 STAM TMEM163 ABCA7 EPHA4 KREMEN2 WASHC2A RAB40A RAB22A HLA-DPA1 MMD CLIP3 GGA2 STEAP1 TMEM165 SLC39A4 CPTP CHMP2A PACSIN2 VTI1A SNX1 MARCHF1 RNF13 MCOLN1
RRAGB CLCN6 LEPROT ATG9A AP3D1 HLA-DQA2 IKBKE STARD3 RBSN RAB11FIP2 SNX27 ANXA6 TBK1 SNX25 ECE1 HLA-DQB1 LNPEP RAB11B CLCN4 HLA-DRB1 PRF1 CD1A MVB12A EHD3 TMEM59
EHD1

Link: http://amigo.geneontology.org/amigo/term/GO:0044440
